GO0043434 response to peptide hormone stimulus
Mus musculus, miEAA, miRWalk GO mature

microRNAs (15):
mmu-miR-181a-5p, mmu-miR-324-3p, mmu-miR-149-5p, mmu-miR-146a-5p, mmu-miR-145a-5p, mmu-miR-9-5p, mmu-miR-758-3p, mmu-miR-466h-5p, mmu-miR-15a-5p, mmu-let-7b-5p, mmu-miR-19b-3p, mmu-miR-7b-5p, mmu-miR-301b-3p, mmu-miR-30e-5p, mmu-miR-24-3p
